# Bulge stem cell, Scalp

Organism: Homo sapiens
Source: CellMarker 2.0
Tissue: Scalp
Condition: normal

Marker genes (1):
- CD200 (CD200 molecule): experiment (PMID 16395407)

Cell Ontology: CL:0002337
Papers: Characterization and isolation of stem cell-enriched human hair follicle bulge cells. The Journal of clinical investigation 2006 (PMID 16395407)
